Organism: Homo sapiens
Source: miEAA, miRTarBase mature

microRNAs (2):
hsa-miR-124-3p, hsa-miR-122-5p

microRNA set: KRT14
